GO term: myo-inositol transport
Species: Schizosaccharomyces pombe
Database: Gene Ontology annotations
Description: The directed movement of myo-inositol into, out of or within a cell, or between cells, by means of some agent such as a transporter or pore. Myo-inositol is 1,2,3,4,5/4,6-cyclohexanehexol, a growth factor for animals and microorganisms.
Identifier: GO:0015798
Synonyms: vitamin Bh transport
Parent terms: is a organic hydroxy compound transport
Child terms with annotated genes: myo-inositol import across plasma membrane (2)
Aspect: biological process
Evidence codes: IEA electronic annotation

Genes annotated directly (2):
- itr2 (plasma membrane myo-inositol transmembrane transporter): involved in, IEA
- itr1 (myo-inositol transmembrane transporter Itr1): involved in, IEA
